# clebopride

Organism: Rattus norvegicus
Source: DrugCentral

Targets (8):
- Adra2b (adrenoceptor alpha 2B): pKi 6.22; gpcr
- Adra2a (adrenoceptor alpha 2A): pKi 6.22; gpcr
- Htr2c (5-hydroxytryptamine receptor 2C): pKi 7.05; gpcr
- Adra2c (adrenoceptor alpha 2C): pKi 6.22; gpcr
- Htr4 (5-hydroxytryptamine receptor 4): pKi 6.98; gpcr
- Htr2b (5-hydroxytryptamine receptor 2B): pKi 7.05; gpcr
- Htr2a (5-hydroxytryptamine receptor 2A): pKi 7.05; gpcr
- Drd2 (dopamine receptor D2): pKi 8.95; gpcr
